HCC827GR5
Homo sapiens, Harmonizome dataset DepMap CRISPR Gene Dependency

cell line derived from lung (Cancer Cell Line Encyclopedia)

Link: https://depmap.org/portal/cell_line/ACH-000029
Set type: cell line
Association: gene-cell line associations by sensitivity of cell line to gene knockdown
Measurement: relative cell proliferation

Genes (359):
UQCC5, ANKRD7, BACH1, SLC39A6, UQCC6, BAALC, ITPA, CAMSAP1, PTPN5, WNT2, PEX2, PEX12, HMGA2, LRRC57, MOCOS, TMEM170B, EGLN3, PEX3, SIAH1, VIPAS39, AAGAB, PIP4K2C, ABCD1, RBM47, MKLN1,
PTGES2, C6orf136, TRMT10A, HSD17B4, PECR, PEX16, PEX14, PEX19, PEX13, VPS35L, KIFC3, GDAP1, STAT3, MET, ADGRG3, XPO6, TMEM178B, NKX2-1, ACOX1, FASTKD4, TRIB1, AP1B1, TYW1, ITGA3, FKBP10,
PEX10, PRDM7, ANAPC7, SCP2, ASF1B, DUSP10, B4GALNT1, USF2, SPATA31A1, PODN, TENT5B, TMA7, CAMSAP3, AVPR1A, PEX5, NEURL4, FSCN3, PFKFB3, DNAAF11, RAB14, AUP1, HEATR5B, SCPEP1, PIP5KL1, MAST2,
IDH1, SNX17, ARHGEF25, SP2, PEX6, FGFR1OP2, SMG9, ZFP91, UBE2K, DERL1, SLMAP, GPAM, RALGAPA1, HSPA13, VPS4B, RNF25, COQ9, TPCN1, CELF4, PEX1, MTMR4, TNIP1, EDRF1, STK40, MTMR3,
STIP1, CYB5R4, HSPB9, FAM117B, DMAC1, YPEL2, SENP1, ZNF385A, ERICH6B, CCM2L, MSC, VPS37B, RSF1, RTN2, RAD51B, H1-0, MRPL13, C3orf62, MTF1, PRNP, STEEP1, HSP90AA1, VPS36, OSER1, XCL2,
SPATA12, TSPAN31, ZBTB3, EVA1C, CCDC22, DNAJB12, PTRH1, MOV10, PUM2, JKAMP, ACBD4, SUCLA2, RMND5A, COMMD2, SRARP, CALM1, CFAP97D1, APRT, TBC1D5, P4HTM, HIF1AN, UQCC3, COMMD10, ALAD, OR7G3,
SHBG, HELT, ACTL9, UBE2G2, VENTX, TMEM50B, COMMD4, FHL5, NF2, UBL7, TRIM68, VPS37D, NRDC, DNAJB11, DTX3, QSOX2, DNAJC19, NR0B2, RCOR1, TM2D1, ALPP, CIRSR, TMEM229A, E2F1, MTFMT,
PDK2, DEFB124, CC2D1B, C1GALT1, RUNX1, UGT1A4, ZNF24, RNASET2, SCYL2, DERL2, C10orf88, HSP90AB1, JCAD, PUS3, DHX35, IL11RA, ARHGAP23, WSB2, ZNF33A, MAPRE2, OR4N5, EEIG1, PCDHA11, SERPINB6, HNF1B,
UROS, VPS33B, IST1, MATN4, ZNF133, ZC3H4, CEP350, CTAGE1, FAM120A, AP1G1, PRR23B, UNC13B, PMM2, MEIOC, PHF20, STK36, CHIA, ZNRF2, MBLAC1, THAP7, GPR179, MINPP1, SLC33A1, GLYCTK, OS9,
HMBS, MRAP, GABRR1, OR7G1, PLSCR3, ESRP1, MTO1, ATP6V0A1, USP42, KIAA1328, GOLGA5, VKORC1L1, VCAN, LHX6, LANCL2, SLC22A15, CEP43, ARMS2, NCF4, VPS39, SYT11, MT1HL1, F5, PUM1, PXN,
ADAMTS4, DIDO1, TMEM242, LCMT1, RFXAP, RPRD1A, PEX26, RBM12, IRF2BP2, SLC25A45, NME6, POTEH, GALNT1, CCDC93, GAST, GPATCH1, FCGR2A, CACNG1, PCNX3, BLM, MRPL2, NUPR1, TMOD2, TJP3, CCDC17,
MDFIC, CDC42EP2, TRIM46, ATP1B1, COQ7, KCNG3, SNRPA, ZNF627, TMEM106A, DLG5, CITED4, KCNJ9, MIMS1, SLC25A30, WDR87, ACBD5, BLTP2, JMJD4, COL4A1, CBFB, CCDC92, ORAI3, WAC, BSDC1, RBM33,
PDE4A, NFKBIB, SLC25A25, CHRNG, AP3B1, COX14, GID8, USF1, PPP6R3, LIN54, TIPARP, KDM4A, RNF40, DENND10, MVB12A, ZNF713, LENG8, CERS2, TM2D2, RGS20, DBF4B, CEP85, ZNF273, KCNK7, ACSL3,
HCAR1, OR5M8, PTDSS1, MARK2, SLC39A10, ARID1A, MTIF2, ZNF138, RSRC2, THEM4, NTMT1, CDK2AP2, SPNS1, EMC8, CERS4, ARHGEF7, MMACHC, EFCC1, VPS4A, TMEM41B, UBE2J1, VPS29, KAT14, ZFYVE9, TNS3,
HARS2, JMJD6, RASSF4, MIOS, LIN37, COMMD7, SIVA1, DET1, IQCF1
